Cell type: Muscle cells, Limb
Species: Ambystoma mexicanum
Database: singleCellBase
Papers: Single-cell analysis uncovers convergence of cell identities during axolotl limb regeneration
Tissue: Limb

Markers, PMID 30262634 (1):
MYL10
